Organism: Homo sapiens
Source: miEAA, miRTarBase mature

microRNAs (26):
hsa-miR-1279, hsa-miR-19a-3p, hsa-miR-19b-3p, hsa-miR-205-3p, hsa-miR-24-3p, hsa-miR-375-3p, hsa-miR-376a-2-5p, hsa-miR-3973, hsa-miR-4273, hsa-miR-4480, hsa-miR-455-5p, hsa-miR-4652-3p, hsa-miR-4677-5p, hsa-miR-4699-3p, hsa-miR-4762-5p, hsa-miR-484, hsa-miR-5007-3p, hsa-miR-515-5p, hsa-miR-518a-5p, hsa-miR-519d-5p, hsa-miR-519e-5p, hsa-miR-527, hsa-miR-5695, hsa-miR-6739-3p, hsa-miR-7156-5p,
hsa-miR-890

microRNA set: NUP54
